Organism: Candida albicans SC5314
Source: Gene Ontology annotations
Aspect: biological process
Evidence codes: IBA biological aspect of ancestor

Genes annotated directly: involved in, IBA (5):
NUP84, CAALFM_C306440WA, NUP159, CAALFM_C111910WA, CAALFM_C405180CA

GO term: post-transcriptional tethering of RNA polymerase II gene DNA at nuclear periphery
The chromosome organization process in which the DNA sequence containing a gene transcribed by RNA polymerase II is maintained in a specific location at the nuclear periphery even after transcription has been repressed.
Identifier: GO:0000973
Synonyms: posttranscriptional tethering of RNA polymerase II gene DNA at nuclear periphery
Parent terms: is a transcription-dependent tethering of RNA polymerase II gene DNA at nuclear periphery
